GO term: protein kinase A catalytic subunit binding
Species: Gallus gallus
Database: Gene Ontology annotations
Description: Binding to one or both of the catalytic subunits of protein kinase A.
Identifier: GO:0034236
Synonyms: PKA catalytic subunit binding
Parent terms: is a protein kinase binding; is a protein kinase A binding
Aspect: molecular function
Evidence codes: IBA biological aspect of ancestor; IEA electronic annotation; ISS sequence or structural similarity

Genes annotated directly (4):
- PRKAR2A (protein kinase cAMP-dependent type II regulatory subunit alpha): enables, IBA; IEA
- PRKAR2B (protein kinase cAMP-dependent type II regulatory subunit beta): enables, IBA; IEA
- SMO (smoothened, frizzled class receptor): enables, IEA; ISS
- PRKAR1A (protein kinase cAMP-dependent type I regulatory subunit alpha): enables, IBA; IEA

Genes annotated directly: enables, IEA (5):
- CSK (C-terminal Src kinase)
- EZR (ezrin)
- KCNQ1 (potassium voltage-gated channel subfamily Q member 1)
- RYR2 (ryanodine receptor 2)
- SOX9 (SRY-box 9)
